microRNA set: GNPAT
Species: Homo sapiens
Database: miEAA, NPInter mature

microRNAs (11):
hsa-miR-487a-3p, hsa-miR-4735-5p, hsa-miR-374a-3p, hsa-miR-4500, hsa-miR-331-3p, hsa-miR-374c-5p, hsa-miR-369-3p, hsa-miR-543, hsa-miR-154-3p, hsa-miR-4458, hsa-miR-655-3p
